Gene set: Radiation induced meningioma
Species: Homo sapiens
Database: Enrichr library Rare Diseases AutoRIF Gene Lists
Set type: genes associated with a disease
Resource: https://amp.pharm.mssm.edu/geneshot/

Genes (16):
AKT1, CCS, FAS, FASLG, HRAS, KLF4, KRAS, MKI67, NF2, NRAS, NSF, PTEN, SMO, SMS, TP53, TRAF7
